Organism: Homo sapiens
Source: Harmonizome dataset CCLE Cell Line Gene Expression Profiles
Set type: cell line
Association: gene-cell line associations by differential expression of gene across cell lines
Measurement: gene expression by microarray

High expression (219):
BICDL1, FBXO2, ANKRD37, C2CD3, BDKRB1, OLFML1, WNT2B, ARSI, RAB17, ATP8B5P, UBTD1, RNF214, PPP4R2, ISCA1, RGS3, ZNF641, GPR75, MYO19, LOC285768, TTLL7, PTGIS, ST6GALNAC5, STRA13, VPS37A, SAA3P,
MYH15, TBCE, CALB2, ATP2C1, SLC13A1, CRB2, LRRC1, SARM1, STAM, UPK3B, DNAJB8, HTR2B, SH2D4A, BAIAP2, CSF1, USP40, LOC340017, CTNNAL1, CRYGN, SLC41A2, PSMC5, HACD1, UBC, ITSN1, MYRF,
POU4F3, ASAP1, RAB5C, LACC1, C3orf38, SH3KBP1, FSTL3, TMF1, CNOT7, PLXDC2, CLDN15, TTC27, C11orf40, REC8, ARHGEF26, LRRC59, ALDH1A2, HSPB8, SCARF2, CD200, HAS1, WDFY3, LOC100379224, LRRC61, BID,
PSME3, FOXS1, LOC100506557, BFSP1, PEAR1, SLC7A4, MZT2B, LOC100505716, MDH1, POTEKP, C8orf33, WDPCP, ADI1, LINC02901, PSMD11, APOBEC3D, LOC339166, EPPIN, B3GAT1, ZNF229, UBA3, SMPD3, ACOT6, CEP290, OR2B3,
EXOC7, RNF135, RBMS1, KLHL4, AADACL2, BTBD6, PLLP, RABEPK, SLC7A7, SH3RF2, RXYLT1, OSTCP1, CHD5, ATP10D, LOC286359, STX18, GIT1, RAD18, TSPAN3, TMEM37, TTTY15, CACUL1, DGCR11, GPER1, CDH11,
ANKRD2, L3HYPDH, DOHH, CCL2, PHTF2, GTF2H1, HSF1, PYCR3, PLPP4, ASAP1-IT1, EPHA6, BBS4, DUSP14, PRPS1L1, AQP11, CARNS1, SLC25A4, SHQ1, MICAL2, NEBL, FICD, SNX25, CHMP6, SIK2, DTX2P1-UPK3BP1-PMS2P11,
SLC5A11, MAP3K19, ARL9, WFDC13, KDR, PHLPP2, MAP3K14, ADAMTS3, OR2W1, ARL2BP, AHDC1, ID3, LOC100507351, SAMD11, GATA5, PRR9, LRRN4, BAG2, ARHGAP23, CDC42EP1, TRIM37, MARCHF3, RHEB, MOB3C, RSPRY1,
MRPS23, FOXJ2, CENPS, ST3GAL5, DUSP3, RAB34, NME1, KCTD4, TENT4B, PSMA1, FAM169BP, ECM2, BMPR1A, PRXL2C, SMG7-AS1, PRM2, VTN, TSPYL6, SLC25A17, DAPK1, PROC, NAT1, NKPD1, TMED5, KRT80,
PRIMPOL, TMEM131, GNPDA2, PIEZO2, KLK11, PSMC3IP, PRKAR1B, F13B, PHB1, RFC1, GRM6, DAW1, RNF25, SYNPO2L, FKTN, OR2K2, ZBTB17, SRP68, PHF12

Low expression (133):
SPIDR, BAP1, RNF38, ASB13, DLX3, HCN3, FLYWCH2, G6PC2, PCMTD2, YWHAZ, TINCR, CCDC160, NAGA, NDRG3, SUPT20H, LMLN, MORC1, KRTAP1-1, ULK4, MATCAP1, FAM91A1, BHMT, CAAP1, RAD9B, UBASH3A,
LRIF1, CCS, POLR2K, APPL1, PRCP, IMPDH1, TBXAS1, MAP3K13, GBP5, LMBR1L, FAM135A, UBR5, SGCA, ARG1, PLCD4, BSN-DT, PTP4A1, NCBP2, DRC2, TTC23L, PLEKHF2, LACRT, EVC2, DNAJB11, TMC7,
UBXN7, DENND6A, AGO4, LRCH3, AZIN1, TMEM44, RFXAP, FLJ41757, CALML6, SHCBP1L, ALOX12, FOXO3, PLAA, MS4A12, INTS6-AS1, PDK3, CCL1, BEND7, C9orf72, FYTTD1, PHF10, DECR1, LOC100289230, MST1L, LOC646214,
RRM2B, SLC23A1, C16orf54, MBNL3, TET1, TULP4, FGF17, CTNNA2, LOC442028, GBA2, TARBP1, SESN1, SYT16, CLRN1-AS1, LOC284023, ABLIM1, MOSPD3, RBM12B, ARGLU1, PCMTD1, PREP, OPA1, HCAR1, UBL3, CFAP263,
DLG1, MSS51, SIGMAR1, PANK1, LOC100131655, PDE7A, GAS8-AS1, ZNF436-AS1, ADCY5, PHF3, RB1CC1, TRAF3IP3, SLC35D3, FAM43B, OGA, FNBP4, LYPLA1, TBX15, OR10A5, PAQR7, CRMA, NICN1, FAM24A, EXTL3, CMYA5,
PKNOX1, ZCCHC7, GRM3, KCTD6, CAT, TRAT1, IFT74, TBL1XR1

Set: ISTMES2
disease: mesothelioma (Cell Line Ontology, CLO_0006973)
